Set: Cervical Cancer
Species: Homo sapiens
Database: Harmonizome dataset DisGeNET Gene-Disease Associations
Description: A female reproductive organ cancer that is located_in the cervix. (Human Disease Ontology, DOID_4362)
Link: https://www.disgenet.org/browser/0/1/0/C4048328
Set type: disease
Association: gene-disease associations curated from genetic association studies
Measurement: genetic association by data aggregation from genome-wide association and other genetic association studies

Genes (1488):
ABCA4, ABCB1, ABCC3, ABCC4, ABCF2, ABCG2, ABL1, ACE, ACKR3, ACP3, ACTB, ACTN4, ACVR1, ADAM10, ADAM9, ADAMTS18, ADAR, ADCYAP1, ADGRE2, ADGRE5, ADM, ADO, AFAP1, AGER, AGFG1,
AGO2, AGR2, AHDC1, AHI1, AHSA1, AIF1, AIFM1, AIM2, AIMP2, AJUBA, AKAP4, AKIP1, AKNA, AKR1B10, AKR1C1, AKR1C3, AKT1, AKT2, AKTIP, ALB, ALDH1A1, ALK, ALPI, ALPP, AMH,
AMHR2, AMOTL1, ANG, ANGPT1, ANGPT2, ANGPTL4, ANKRD40CL, ANXA1, ANXA2, ANXA5, ANXA6, APC, APEH, APEX1, API5, APOB, APOBEC3B, APOBEC3G, APRT, APTX, AQP1, AQP8, AR, ARAP3, ARF1,
ARHGAP1, ARHGAP17, ARHGAP24, ARHGEF7, ARID1A, ARL6IP1, ARRDC3, ASAP1, ASAP2, ASCC1, ASRGL1, ASTN1, ATAD1, ATAD2, ATAD3A, ATF1, ATG12, ATG7, ATIC, ATM, ATN1, ATP7A, ATP8A2, ATR, ATXN1,
ATXN7L3, AURKA, AURKB, AXIN1, AXL, B3GNT3, B4GALT3, BAAT, BAG1, BAG3, BANF1, BAP1, BASP1, BAX, BBC3, BCAP31, BCHE, BCL10, BCL2, BCL2A1, BCL2L11, BCL2L2, BDKRB2, BDNF, BECN1,
BHMT, BIRC2, BIRC3, BIRC5, BLACAT1, BLCAP, BMI1, BMP7, BNIP3, BRCA1, BRCA2, BRCC3, BRD4, BRD7, BRINP1, BRIP1, BRMS1, BSG, BTG3, C1QBP, CA11, CA12, CA13, CA9, CADM1,
CALCR, CALN1, CALR, CARD8, CASP12, CASP14, CASP3, CASP7, CASP8, CASZ1, CAT, CAV1, CBR1, CBX7, CBX8, CCAR1, CCDC106, CCDC3, CCDC34, CCDC54, CCK, CCL16, CCL19, CCL2, CCL22,
CCN1, CCN2, CCN3, CCN4, CCNA1, CCNA2, CCNB1, CCND1, CCND3, CCNI, CCR2, CCR5, CCR6, CD163, CD24, CD274, CD276, CD28, CD34, CD36, CD38, CD40, CD44, CD46, CD47,
CD53, CD55, CD68, CD80, CD82, CD83, CDC20, CDC25A, CDC25C, CDC42, CDC6, CDC7, CDCA8, CDH1, CDH13, CDK1, CDK2, CDK4, CDK5, CDK6, CDK7, CDK9, CDKN1A, CDKN1B, CDKN2A,
CDKN2B, CDKN3, CDX1, CEACAM3, CEACAM5, CEACAM7, CEBPA, CEBPD, CELF6, CENPM, CEP131, CEP43, CEP55, CFDP1, CFLAR, CFTR, CHEK1, CHFR, CHI3L1, CHRNA4, CHTOP, CIP2A, CISH, CKAP4, CKB,
CKS2, CLDN1, CLEC10A, CLPTM1L, CLU, CMA1, CMPK1, CMPK2, CMTM7, CNNM3, COASY, COL11A2, COMMD3-BMI1, COMT, COPS6, COX5A, COX8A, CPE, CPEB3, CPOX, CREM, CRH, CRIP1, CRISP2, CRK,
CRKL, CRP, CRYZ, CSAG2, CSAG3, CSF1, CSF1R, CSF2, CSN2, CSNK2A1, CSRP1, CTAG1A, CTAG1B, CTCF, CTDSPL, CTHRC1, CTLA4, CTNNB1, CTSB, CTSG, CTSL, CTSS, CXCL10, CXCL12, CXCL3,
CXCL5, CXCL6, CXCL8, CXCR2, CXCR4, CYB5D2, CYBA, CYBB, CYLD, CYP19A1, CYP1A1, CYP1B1, CYP2D6, CYP2E1, CYP4F3, DAP, DAPK1, DCAF1, DCAF6, DCK, DCN, DCTN4, DCTN6, DCUN1D1, DDT,
DDX5, DDX53, DEFB103A, DEFB103B, DEFB104A, DEFB104B, DEFB4A, DEFB4B, DEK, DHCR24, DHDH, DHX9, DIABLO, DICER1, DKK3, DLL4, DLX1, DNAJC8, DNLZ, DNMT1, DNMT3A, DNMT3B, DNMT3L, DPH1, DPP8,
DTL, DUSP3, DVL1, E2F1, E2F3, EBI3, ECM1, EFEMP1, EFEMP2, EFNA2, EGF, EGFR, EGR1, EGR2, EIF3F, EIF4A1, EIF4E, EIF4EBP3, EIF4G2, EIF5A2, ELF1, ELK1, ELOF1, EMC6, ENG,
ENOX2, ENTPD1, EPAS1, EPCAM, EPHA3, EPHB2, EPHB4, EPHB6, EPHX1, EPO, EPS8, ERAP1, ERBB2, ERBB3, ERBB4, ERCC1, ERCC2, ERCC4, ERCC5, ERO1A, ESR1, ESR2, ESRP1, ESRRA, ETS1,
EXO1, EXOC1, EZH2, EZR, F2RL1, F3, FABP4, FABP5, FANCA, FANCC, FANCD2, FANCF, FANCL, FAS, FASLG, FBP1, FBXL5, FBXW11, FBXW7, FEN1, FEZF1, FGF2, FGFR2, FGFR3, FGFR4,
FHIT, FHL2, FKBP14, FLG, FLNB, FLT1, FLT3LG, FLT4, FN1, FOLR1, FOS, FOSB, FOSL1, FOXA1, FOXA2, FOXC1, FOXC2, FOXD1, FOXF2, FOXG1, FOXL2, FOXM1, FOXO1, FOXO3, FOXP1,
FOXP2, FOXP3, FOXQ1, FPR1, FRAT1, FRK, FRZB, FSCN1, FSD1, FSD1L, FSHR, FTO, FUNDC1, FUS, FZD4, FZD7, G6PD, GABPA, GADD45A, GALNT7, GAPDH, GATA3, GATAD2B, GATC, GCNT2,
GDF15, GEMIN2, GEMIN4, GFI1, GGH, GINS2, GIPC1, GJB1, GLB1, GLI1, GLI2, GLI3, GNA12, GNAO1, GOLM1, GOLPH3L, GORASP1, GOSR1, GOT1, GPC1, GPC3, GPER1, GPNMB, GPX2, GPX3,
GRAP2, GRB7, GREM1, GRHL2, GSDMB, GSK3B, GSN, GSTK1, GSTM1, GSTM2, GSTM3, GSTP1, GSTT1, GTF2H1, HAVCR2, HBEGF, HCFC1, HCFC1R1, HDAC2, HDAC6, HDAC8, HECW2, HES1, HGF, HGFAC,
HIC1, HIF1A, HIPK1, HK2, HLA-A, HLA-B, HLA-C, HLA-DOA, HLA-DPB1, HLA-DQA1, HLA-DQB1, HLA-DQB2, HLA-DRB1, HLA-E, HLA-G, HLTF, HMBOX1, HMGA1, HMGA2, HMGB1, HMGB2, HMGB3, HMMR, HMOX1, HNF1A,
HNRNPA1, HNRNPA2B1, HOXA1, HOXA11, HOXA13, HOXA5, HOXA9, HOXB13, HOXB2, HOXB7, HOXB8, HOXC10, HOXC6, HOXC8, HOXD9, HP, HPGD, HPGDS, HPSE, HPSE2, HRAS, HS3ST2, HSF1, HSP90AA1, HSP90B1,
HSPA4, HSPA5, HSPB1, HSPB2, HSPB3, HTRA2, IAPP, ICAM1, ICAM3, ICMT, ID1, ID4, IDO1, IDO2, IER3, IER5, IFI27, IFITM1, IFNA1, IFNA13, IFNA17, IFNB1, IFNG, IFNL3, IGF1,
IGF1R, IGF2, IGF2BP1, IGF2R, IGFBP3, IL10, IL12A, IL12B, IL13, IL16, IL17A, IL17D, IL17F, IL18, IL18R1, IL1A, IL1B, IL1R1, IL1R2, IL1RAP, IL1RN, IL2, IL23A, IL24, IL27,
IL33, IL37, IL4, IL4R, IL6, IL6R, IL7R, ING4, INO80, INPP4B, INPP5A, IRF1, IRF3, IRF6, ISG15, ITGA2B, ITGA4, ITGA5, ITGA6, ITGAE, ITGAV, ITIH5, ITPKC, ITPR3, JAG1,
JAK2, JAK3, JAM2, JAM3, JUN, JUNB, JUND, KAT2A, KAT5, KCNA1, KCNH1, KCNIP1, KCNK3, KDM2A, KDM3A, KDM4A, KDR, KEAP1, KHDRBS1, KIF20A, KIF4A, KIN, KISS1, KITLG, KL,
KLC4, KLF1, KLF10, KLF13, KLF4, KLF5, KLF6, KLK1, KLK10, KLK8, KLRC4-KLRK1, KLRK1, KMT2B, KMT2D, KMT2E, KMT5A, KNG1, KPNB1, KRAS, KRT13, KRT14, KRT17, KRT19, KRT20, L1CAM,
LAMB3, LAMP3, LAMTOR5, LAPTM4B, LARP6, LATS1, LCN2, LDHA, LDOC1, LEP, LETMD1, LGALS1, LGALS3, LGALS7, LGALS7B, LGALS9, LGMN, LGR5, LHFPL4, LHPP, LHX8, LIAT1, LIF, LIG1, LILRB2,
LIMD1, LIPA, LMX1A, LNPEP, LONP2, LOX, LOXL2, LPAR2, LPAR3, LRG1, LRRC8E, LTA, LTBP3, LTO1, LYN, LYPD5, LYVE1, MACC1, MAGT1, MAK16, MAL, MALL, MAP2, MAP2K3, MAP2K4,
MAP2K7, MAP3K11, MAP3K3, MAP3K5, MAP3K7, MAP4K4, MAPK1, MAPK10, MAPK14, MAPK3, MAPK6, MAPK8, MAPK8IP2, MARCHF1, MARCHF2, MARCHF7, MARCHF8, MASP1, MASP2, MBD2, MBD4, MBD5, MBL2, MBNL1, MCAT,
MCL1, MCM10, MCM2, MCM4, MCM5, MCM7, MCTS1, MDC1, MDK, MDM2, MDM4, MECP2, MED19, MEF2D, MELK, MELTF, MEN1, MEPE, MEST, MET, METAP2, MFAP1, MFAP5, MFN2, MGLL,
MGMT, MIA, MIB1, MICA, MICB, MINDY4, MKI67, MLH1, MLXIP, MLXIPL, MMP1, MMP11, MMP13, MMP14, MMP15, MMP2, MMP7, MMP9, MMUT, MNX1, MOK, MPG, MPO, MRC1, MRPL28,
MRPL36, MRPS30, MRTFA, MSH2, MSI1, MSI2, MSLN, MSRB3, MST1, MSX1, MSX2, MT-CO2, MTA1, MTA2, MTDH, MTHFR, MTLN, MTOR, MTPAP, MTR, MTRR, MUC1, MUC16, MUC4, MYBL2,
MYC, MYDGF, MYL5, MYLIP, MYO1B, MYOD1, MYPOP, MZF1, NACC1, NANOG, NAT2, NBN, NBPF1, NCK1, NCKIPSD, NCOA3, NCOA5, NDC80, NDNF, NDRG1, NDRG2, NDUFA13, NDUFB8, NDUFS6, NEBL,
NELL1, NES, NEUROD1, NFATC1, NFE2L2, NFKB1, NFKBIA, NFX1, NHERF1, NHERF2, NKX6-1, NLRP2, NME1, NNMT, NOL4, NOL7, NOP53, NOS1, NOS3, NOTCH1, NOTCH2, NOTCH3, NPAT, NPM1, NPTX1,
NQO1, NR0B1, NR0B2, NR1H2, NR1I2, NR2C2, NR2F6, NR3C1, NR4A1, NRIP1, NRP1, NRP2, NSD2, NT5C2, NT5E, NTRK1, NUCLEOLIN, NUMB, NUP107, NUP62, NUP93, NUSAP1, NXF1, NXT1, OCA2,
OCLN, OGG1, OR2AG1, OSCP1, OTUD5, P2RX7, P4HA2, PA2G4, PAK4, PAK5, PAPOLA, PARP1, PARP2, PAX1, PAX2, PAX3, PAX8, PBX3, PBXIP1, PC, PCDH10, PCNA, PDAP1, PDCD1, PDIA3,
PDK1, PDLIM4, PDLIM7, PDPN, PDXP, PEBP1, PECAM1, PEG3, PGD, PGR, PGRMC1, PHOX2A, PIAS3, PID1, PIK3CA, PIK3CB, PIK3CD, PIK3CG, PIK3R3, PIN1, PINX1, PIP5KL1, PIWIL2, PIWIL4, PKM,
PLA2G4A, PLAA, PLAAT1, PLAAT4, PLAC1, PLAU, PLG, PLK1, PLK2, PLOD2, PLSCR1, PLXNB1, PMEL, PML, PNO1, PNPLA1, POLD3, POLDIP2, POLR2E, POSTN, POU2F1, POU2F3, POU3F3, POU4F1, POU5F1,
POU5F1B, PPARA, PPARG, PPBP, PPIA, PPIP5K1, PPM1D, PPP1R13L, PPP1R1A, PPP1R2C, PPP2R1B, PPP3CA, PRDM1, PRDM14, PRDM2, PRDM5, PRDX3, PRKAA1, PRKAA2, PRKAB1, PRKCA, PRKCB, PRKCD, PRKN, PRL,
PRLR, PRMT5, PRMT8, PROM1, PRPF31, PRRT2, PRSS21, PRSS50, PRSS55, PSCA, PSEN1, PSG2, PSG5, PSG8, PSMA1, PSMA7, PSMB10, PSMB4, PSMB8, PSMB9, PSMD2, PSMD4, PSMD9, PTBP1, PTCH1,
PTEN, PTGER3, PTGS1, PTGS2, PTK2, PTK2B, PTK6, PTK7, PTN, PTPA, PTPN11, PTPN13, PTPN14, PTPN6, PTPN9, PTTG1, PTX3, PUM2, PXN, PYCARD, QKI, RAB11A, RAB14, RAB39A, RAB5A,
RABEP2, RAC1, RACK1, RAD21, RAD51, RAD51B, RAD52, RAF1, RALA, RAP1A, RAP2B, RARB, RASA1, RASGRF1, RASSF1, RASSF2, RASSF8, RB1, RBBP4, RBBP6, RBL1, RBM19, RBM45, RBM5, RBMS3,
RBMX2, RBP1, RCC1, RECK, RECQL, RECQL4, REG3A, REL, RELA, REM1, REN, REV3L, REXO1, RFC4, RGCC, RHBDF1, RHBDF2, RHCG, RHOB, RIF1, RIPK1, RIPK4, RITA1, RNASE3, RNASE4,
RNASEH2A, RNASEL, RNF19A, RNF34, ROBO3, ROCK1, ROCK2, ROS1, RPAIN, RPE65, RPS12, RPS19, RPS6KA4, RPS6KB1, RRAS, RRM2, RRM2B, RRS1, RTRAF, RUBCNL, RUNX2, RUVBL1, RXFP3, S100A1, S100A11,
S100A4, S100A7, S100A9, S100B, SACK1H, SALL3, SALL4, SASH1, SATB1, SCAF11, SCGB2A2, SCN1A, SCN8A, SCO2, SDC1, SDHA, SEC14L2, SEC62, SEL1L, SEM1, SEMA3C, SEMA4A, SEMA4D, SEMA5A, SEMA6A,
SEPTIN9, SERPINB3, SERPINB4, SERPIND1, SERPINE1, SERPINF1, SESN2, SETD2, SF3B1, SFMBT1, SFN, SFRP1, SFRP2, SFRP4, SGK1, SH3BP1, SHARPIN, SHBG, SIM1, SIRT1, SIRT2, SIRT3, SIRT7, SIX1, SKA3,
SKP2, SLC10A2, SLC12A6, SLC12A9, SLC16A1, SLC1A5, SLC2A1, SLC31A1, SLC39A6, SLC39A7, SLC46A2, SLC52A1, SLC52A3, SLC5A5, SLC6A6, SLC6A8, SLC9A1, SLCO6A1, SLIT2, SLN, SMAD2, SMAD3, SMAD4, SMAD7, SMARCA4,
SMC1A, SMC5, SMN1, SMN2, SMS, SMUG1, SMYD2, SNAI1, SNAI2, SNAP23, SNCB, SNCG, SOAT1, SOCS1, SOCS3, SOCS6, SOX1, SOX11, SOX14, SOX17, SOX2, SOX4, SOX9, SP1, SPA17,
SPAG5, SPAG9, SPARC, SPARCL1, SPHK1, SPINT2, SPP1, SPRY1, SPRY2, SPRY4, SPZ1, SQSTM1, SRF, SRRM2, SRSF1, SRSF10, SRSF9, SRY, SSRP1, ST3GAL3, ST3GAL4, ST6GAL1, ST6GALNAC5, ST7L, STAT1,
STAT2, STAT3, STAT5A, STAT5B, STAT6, STC1, STC2, STIL, STIM1, STING1, STK11, STK17A, STMN1, STOM, STOML2, STS, STT3A, SUB1, SUV39H1, SUZ12, SYCP2, SYCP3, SYK, SYT1, SYTL2,
SZRD1, TACC3, TACSTD2, TAFA4, TAGLN2, TAP1, TAP2, TAPBP, TAT, TBC1D9, TBL1XR1, TBP, TBPL1, TCF3, TCF4, TCF7, TCF7L2, TCL1A, TDO2, TEK, TENT4A, TERF2, TERT, TET1, TFF3,
TFPI2, TFRC, TGFA, TGFB1, TGFBR1, TGFBR2, THBD, THBS1, THBS2, THBS4, THOP1, TIAM1, TICAM2, TIMELESS, TIMM8A, TIMP1, TIMP2, TIMP3, TIPARP, TIPE1, TKT, TKTL1, TLR2, TLR3, TLR4,
TLR8, TLR9, TM7SF2, TMC6, TMC8, TMED7, TMED7-TICAM2, TMEM132D, TMEM238L, TMEM54, TMSB15A, TMSB15B, TNF, TNFAIP2, TNFAIP8, TNFRSF10C, TNFRSF10D, TNFRSF11A, TNFRSF1B, TNFRSF6B, TNFSF10, TNFSF14, TNFSF9, TONSL, TOP1,
TP53, TP53BP1, TP53INP1, TP63, TP73, TPX2, TRAF3, TRAF6, TRAP, TRIAP1, TRIM24, TRIM28, TRIM29, TRIM3, TRIM44, TRIM59, TRIM62, TRIO, TRIP4, TRPM7, TSC22D1, TSG101, TSLP, TTR, TUBA1B,
TUFT1, TUG1, TUSC2, TWIST1, TWIST2, TXNIP, TYMP, TYMS, UBB, UBE2B, UBE2C, UBE2E2, UBE2L6, UBE2S, UBE3A, UCP2, UGCG, UHRF1, URGCP, URI1, USO1, USP22, USP46, USP7, USP8,
UTF1, UVRAG, VCP, VDAC1, VDR, VEGFA, VEGFC, VHL, VIM, VPS51, VPS53, VTCN1, WAPL, WASF2, WDR20, WEE1, WIF1, WNK1, WNT10B, WNT11, WNT2, WNT2B, WNT4, WNT5A, WNT6,
WNT7A, WWOX, XIAP, XPNPEP2, XPO1, XRCC1, XRCC2, XRCC3, XRCC4, XRCC5, XRCC6, YAP1, YBX1, YIPF5, YOD1, YWHAZ, YY1, ZAR1, ZBTB33, ZBTB7A, ZEB1, ZEB2, ZFP42, ZG16B, ZHX1,
ZIC2, ZKSCAN3, ZMAT3, ZNF268, ZNF281, ZNF331, ZNF350, ZNF582, ZNF671, ZNF692, ZNF84, ZNRD2, ZSCAN1
